visceral motor neuron differentiation
Bos taurus, Gene Ontology annotations

The process in which neuroepithelial cells in the neural tube acquire specialized structural and/or functional features of visceral motor neurons. Visceral motor neurons innervate glandular targets and are responsible for transmission of motor impulses from the brain to the periphery. Differentiation includes the processes involved in commitment of a cell to a specific fate.

Identifier: GO:0021524
Parent terms: is a spinal cord motor neuron differentiation
Aspect: biological process
Evidence codes: IEA electronic annotation

Genes annotated directly (1):
- TBX20 (T-box transcription factor 20): involved in, IEA
